developmental and epileptic encephalopathy, 54
Homo sapiens, GenCC gene-disease validity submissions

Identifier: MONDO:0033363

Genes (1):
- HNRNPU (heterogeneous nuclear ribonucleoprotein U): moderate (autosomal dominant, Ambry Genetics); strong (autosomal dominant, Labcorp Genetics (formerly Invitae)) PMID:22678713 PMID:23934111; definitive (autosomal dominant, G2P) PMID:23934111 PMID:28393272; strong (autosomal dominant, PanelApp Australia) PMID:28393272 PMID:28944577
